Organism: Xenopus tropicalis
Source: Gene Ontology annotations
Aspect: molecular function
Evidence codes: IEA electronic annotation

Genes annotated directly: enables, IEA (142):
coq6, cyp11a1, cyp11b1, cyp17a1, cyp19a1, cyp1a1, cyp1b1, cyp1c1, cyp1d1, cyp20a1, cyp21a2, cyp24a1, cyp26a1, cyp26b1, cyp26c1, cyp27a1, cyp27a1.2, cyp27a1.3, cyp27b1, cyp27c1, cyp2a13l, cyp2a6, cyp2a6.10, cyp2a6.11, cyp2a6.12,
cyp2a6.13, cyp2a6.2, cyp2a6.3, cyp2a6.4, cyp2a6.5, cyp2a6.6, cyp2a6.7, cyp2a6.8, cyp2a6.9, cyp2ac1, cyp2b6, cyp2c19, cyp2c37, cyp2c8, cyp2c8.2, cyp2c8l, cyp2d6, cyp2e1.2, cyp2f1, cyp2f1.2, cyp2f1l, cyp2g1, cyp2g1l, cyp2h2, cyp2h2.2,
cyp2j2, cyp2j6, cyp2j6l, cyp2k1.2, cyp2k1.3, cyp2k1.4, cyp2k1.5, cyp2k1.6, cyp2k1.7, cyp2k1.8, cyp2k4, cyp2k4.2, cyp2k6, cyp2k6.2, cyp2k6.3, cyp2k6.4, cyp2r1, cyp2u1, cyp2w1, cyp2w1l, cyp39a1, cyp3a4, cyp3a4.2, cyp3a5, cyp46a1,
cyp46a1.2, cyp46a1.3, cyp46a1.4, cyp46a1.6, cyp4b1, cyp4b1.2, cyp4b1.3, cyp4b1.4, cyp4b1.5, cyp4b1.6, cyp4f2, cyp4f22, cyp4v2, cyp4v2.2, cyp51a1, cyp7a1, cyp7b1, cyp8b1, cyp8b1.2, dop1a, egln1, egln2, egln3, LOC100487054, LOC100487846,
LOC100490216, LOC100491773, LOC100492280, LOC100494106, LOC100495359, LOC100495518, LOC100496967, LOC100497899, LOC101731511, LOC101733740, LOC101734514, LOC101734646, LOC105945483, LOC105945914, LOC105947503, LOC116410450, MGC108322, MGC69353, MGC69416, nos2, ogfod1, ogfod2, ogfod3, p3h1, p3h2,
p3h3, p4ha1, p4ha2, p4ha3, p4htm, plod1, plod2, plod3, ptgis, tbxas1, XB1001094, XB5761350, XB5769266, XB5798854, XB5848842, XB5880541, XB5919979

Further genes annotated to more specific terms (128):
jmjd7, kdm4a, LOC116406982, degs3, scd, LOC100497262, faxdc2, sqle, LOC101732279, hmox2, LOC116406635, fads1, kdm5c, kdm8, degs1, LOC116406634, LOC734139, LOC100486242, LOC116406476, agmo, LOC100494522, LOC100489254, fmo5, ch25h, alkbh1,
dohh, fads6, tet2, alkbh2, tyr, ptgs1, kdm6b, kdm4b, riox2, fmo1, LOC100498621, akr1c2, akr1d1, XB5895996, kdm6a, mical3, kdm1a, tmlhe, th2, LOC100497808, kdm2a, asph, tyw5, LOC101733893, LOC100494900,
alkbh5, kdm4c, pam, tph2, fto, LOC100490956, msmo1, LOC116406636, fmo2, bbox1, fbxw8, kdm3a, pah, th, LOC100497425, hspbap1, LOC116409681, LOC100495200, LOC100145323, jmjd4, dbh, LOC100492641, mical2, kdm3b, fads2,
mtus2, hif1an, tpo, LOC100494435, fa2h, degs2, cmah, jmjd6, alkbh4, moxd1, LOC100492165, akr1c1, XB5992703, akr1c4, riox1, tet3, LOC100489408, fmo3, alkbh3, LOC100491603, LOC100490986, LOC116406495, kdm5a, hmox1, LOC100492603,
coq7, LOC116406978, kmo, LOC100494741, LOC101732591, kdm2b, LOC105945848, sc5d, kdm5b, phyh, moxd2, cyp2k4.4, nos1, akr1c3, LOC100145285, kdm7a, LOC116406435, fmo5.2, nos3, LOC100036663, tyrp1, MGC89174, ptgs2, fmo4l, kdm1b,
kdma5l, LOC100489107, LOC101734838

GO term: oxidoreductase activity, acting on paired donors, with incorporation or reduction of molecular oxygen
Catalysis of an oxidation-reduction (redox) reaction in which hydrogen or electrons are transferred from each of two donors, and molecular oxygen is reduced or incorporated into a donor.
Identifier: GO:0016705
Parent terms: is a oxidoreductase activity
Child terms with annotated genes: cholesterol 25-hydroxylase activity (1); prostaglandin-endoperoxide synthase activity (2); steroid 7-alpha-hydroxylase activity (1); arachidonate monooxygenase activity (23); retinoic acid 4-hydroxylase activity (2); 3-demethoxyubiquinol 3-hydroxylase activity (1); 2-oxoglutarate-dependent dioxygenase activity (60); oxidoreductase activity, acting on paired donors, with incorporation or reduction of molecular oxygen, NAD(P)H as one donor, and incorporation of one atom of oxygen (30); oxidoreductase activity, acting on paired donors, with incorporation or reduction of molecular oxygen, reduced flavin or flavoprotein as one donor, and incorporation of one atom of oxygen (107); oxidoreductase activity, acting on paired donors, with incorporation or reduction of molecular oxygen, reduced iron-sulfur protein as one donor, and incorporation of one atom of oxygen (3); oxidoreductase activity, acting on paired donors, with incorporation or reduction of molecular oxygen, reduced pteridine as one donor, and incorporation of one atom of oxygen (6); oxidoreductase activity, acting on paired donors, with incorporation or reduction of molecular oxygen, reduced ascorbate as one donor, and incorporation of one atom of oxygen (6); oxidoreductase activity, acting on paired donors, with incorporation or reduction of molecular oxygen, another compound as one donor, and incorporation of one atom of oxygen (11); oxidoreductase activity, acting on paired donors, with oxidation of a pair of donors resulting in the reduction of molecular oxygen to two molecules of water (10); deoxyhypusine monooxygenase activity (1); FAD-dependent H3K4me/H3K4me3 demethylase activity (2); halogenase activity (1)
